# sucrose:proton symporter activity

Organism: Arabidopsis thaliana
Source: Gene Ontology annotations
Aspect: molecular function
Evidence codes: EXP inferred from experiment; IBA biological aspect of ancestor; IDA direct assay; IEA electronic annotation; TAS traceable author statement

Enables the transfer of a solute or solutes from one side of a membrane to the other according to the reaction: sucrose(out) + H+(out) = sucrose(in) + H+(in).

Genes annotated directly (10):
- SUC1 (sucrose-proton symporter 1): enables, EXP PMID:7920705; IDA PMID:9307438; EXP PMID:9671798; IBA; 1 more
- SUC9 (sucrose-proton symporter 9): enables, EXP PMID:15361146; EXP PMID:17098854; IBA; IEA
- SUT2 (sucrose transporter 2): enables, EXP PMID:11135120; IBA; IEA
- SUC7 (sucrose-proton symporter 7): enables, IBA; IEA
- SUC5 (Major facilitator superfamily protein): enables, EXP PMID:11115131; IBA; IEA
- SUC2 (sucrose-proton symporter 2): enables, TAS PMID:16091371; EXP PMID:7920705; IBA; IEA
- SUC6 (sucrose-proton symporter 6): enables, IBA; IEA
- STP4 (sugar transporter 4): enables, IDA PMID:8989877
- SUC8 (sucrose-proton symporter 8): enables, EXP PMID:15361146; IBA; IEA
- SUT4 (sucrose transporter 4): enables, EXP PMID:10948254; IDA PMID:21668536; IBA; IEA

Identifier: GO:0008506
Synonyms: sucrose:hydrogen symporter activity
Parent terms: is a carbohydrate:proton symporter activity; is a sucrose:monoatomic cation symporter activity
